Phenotype: utilization of carbon source: decreased (propionate)
Species: Candida albicans SC5314
Database: Candida Genome Database phenotype annotations
Parent terms: is a utilization of carbon source: decreased

Genes whose perturbation gives this phenotype (2):
- EHD3 (mitochondrial 37S ribosomal protein mS47): null, homozygous diploid, classical genetics PMID:24497638
- HPD1 (Hpd1p): null, homozygous diploid, classical genetics PMID:24497638
